Gene set: O-acyltransferase activity (GO:0008374)
Species: Danio rerio
Database: FishEnrichr library GO Molecular Function 2018
Set type: genes annotated to a Gene Ontology molecular function

Genes (26):
agpat9l, chata, cpt1a2b, cpt1aa, cpt1ab, cpt1b, cpt2, crata, cratb, crot, dgat1a, dgat1b, gnpat, gpam, gpat2, gpat3, LOC101884918, lpcat1, lratb.1, mboat4, pigw, si:ch73-21k16, soat1, soat2, tafazzin,
zgc:154046
